Organism: Homo sapiens
Source: miEAA, NPInter mature

microRNAs (9):
- hsa-miR-4279
- hsa-miR-100-5p
- hsa-miR-675-3p
- hsa-miR-631
- hsa-miR-542-3p
- hsa-miR-1307-3p
- hsa-miR-3193
- hsa-miR-615-3p
- hsa-miR-1469

microRNA set: SNRNP27
